Organism: Homo sapiens
Source: Harmonizome dataset PFOCR Pathway Figure Associations 2024
Set type: pathway
Association: protein-pathway associations extracted from figures in published literature
Measurement: association by literature curation

Genes (18):
- USP35 (ubiquitin specific peptidase 35)
- PARP1 (poly(ADP-ribose) polymerase 1)
- SENP7 (SUMO specific peptidase 7)
- ENPP1 (ectonucleotide pyrophosphatase/phosphodiesterase 1)
- TRIM10 (tripartite motif containing 10)
- TTLL4 (tubulin tyrosine ligase like 4)
- ZDHHC18 (zDHHC palmitoyltransferase 18)
- PRMT5 (protein arginine methyltransferase 5)
- SENP2 (SUMO specific peptidase 2)
- TNF (tumor necrosis factor)
- TREX1 (three prime repair exonuclease 1)
- DAPK3 (death associated protein kinase 3)
- KAT5 (lysine acetyltransferase 5)
- TRIM38 (tripartite motif containing 38)
- CGAS (cyclic GMP-AMP synthase)
- TTLL6 (tubulin tyrosine ligase like 6)
- OTUD3 (OTU deubiquitinase 3)
- DNASE1L3 (deoxyribonuclease 1L3)

Gene set: PMC11195429__F2
CGAS-STING signaling pathway (Pathway Figure Optical Character Recognition, )
Study: PMC11195429
Link: https://pfocr.wikipathways.org/figures/PMC11195429__F2.html
